Organism: Homo sapiens
Source: miEAA, MNDR precursor

microRNAs (12):
hsa-mir-1184-1, hsa-mir-124-2, hsa-mir-124-3, hsa-mir-151a, hsa-mir-1972-1, hsa-mir-203a, hsa-mir-371a, hsa-mir-451a, hsa-mir-486-1, hsa-mir-509-1, hsa-mir-663a, hsa-mir-664a

microRNA set: Distal Myopathies
